KMRC3
Homo sapiens, Harmonizome dataset CCLE Cell Line Gene Mutation Profiles

cell line derived from kidney (Cancer Cell Line Encyclopedia)

Set type: cell line
Association: gene-cell line associations by mutation of gene in cell line
Measurement: gene mutation by hybrid capture sequencing

Genes (95):
- AAK1 (AP2 associated kinase 1)
- ADAM28 (ADAM metallopeptidase domain 28)
- AKAP9 (A-kinase anchoring protein 9)
- ALK (ALK receptor tyrosine kinase)
- ALPK1 (alpha kinase 1)
- ASPH (aspartate beta-hydroxylase)
- ATP10A (ATPase phospholipid transporting 10A (putative))
- AURKC (aurora kinase C)
- CASP4 (caspase 4)
- CDK11B (cyclin dependent kinase 11B)
- CDX2 (caudal type homeobox 2)
- CEP43 (centrosomal protein 43)
- CLK4 (CDC like kinase 4)
- CLTCL1 (clathrin heavy chain like 1)
- CNTRL (centriolin)
- CSMD3 (CUB and Sushi multiple domains 3)
- CSPG4 (chondroitin sulfate proteoglycan 4)
- CTBP2 (C-terminal binding protein 2)
- CUBN (cubilin)
- CXCL12 (C-X-C motif chemokine ligand 12)
- DACH1 (dachshund family transcription factor 1)
- DHFR (dihydrofolate reductase)
- DICER1 (dicer 1, ribonuclease III)
- DNAH8 (dynein axonemal heavy chain 8)
- DYRK1A (dual specificity tyrosine phosphorylation regulated kinase 1A)
- EPHA6 (EPH receptor A6)
- EXT2 (exostosin glycosyltransferase 2)
- FBXO43 (F-box protein 43)
- FLI1 (Fli-1 proto-oncogene, ETS transcription factor)
- FLNB (filamin B)
- FLT1 (fms related receptor tyrosine kinase 1)
- FLT4 (fms related receptor tyrosine kinase 4)
- FN1 (fibronectin 1)
- GRIA3 (glutamate ionotropic receptor AMPA type subunit 3)
- GSDME (gasdermin E)
- GUCY2C (guanylate cyclase 2C)
- HDAC3 (histone deacetylase 3)
- HERC2 (HECT and RLD domain containing E3 ubiquitin protein ligase 2)
- HIF1A (hypoxia inducible factor 1 subunit alpha)
- HORMAD1 (HORMA domain containing 1)
- ILK (integrin linked kinase)
- INSR (insulin receptor)
- ITGB1 (integrin subunit beta 1)
- ITPR2 (inositol 1,4,5-trisphosphate receptor type 2)
- KAT6B (lysine acetyltransferase 6B)
- KIT (KIT proto-oncogene, receptor tyrosine kinase)
- KLK7 (kallikrein related peptidase 7)
- MAF (MAF bZIP transcription factor)
- MAML3 (mastermind like transcriptional coactivator 3)
- MAP2K1 (mitogen-activated protein kinase kinase 1)
- MAP2K3 (mitogen-activated protein kinase kinase 3)
- MAP3K1 (mitogen-activated protein kinase kinase kinase 1)
- MAP3K14 (mitogen-activated protein kinase kinase kinase 14)
- MAST4 (microtubule associated serine/threonine kinase family member 4)
- MGA (MAX dimerization protein MGA)
- MLLT10 (MLLT10 histone lysine methyltransferase DOT1L cofactor)
- MLLT3 (MLLT3 super elongation complex subunit)
- MYLK (myosin light chain kinase)
- NCAM1 (neural cell adhesion molecule 1)
- NCOA3 (nuclear receptor coactivator 3)
- NEK3 (NIMA related kinase 3)
- NF1 (neurofibromin 1)
- NFKBIA (NFKB inhibitor alpha)
- NR1H2 (nuclear receptor subfamily 1 group H member 2)
- NSD2 (nuclear receptor binding SET domain protein 2)
- PAX3 (paired box 3)
- PDGFRA (platelet derived growth factor receptor alpha)
- PIK3C2G (phosphatidylinositol-4-phosphate 3-kinase catalytic subunit type 2 gamma)
- PLK2 (polo like kinase 2)
- PRKDC (protein kinase, DNA-activated, catalytic subunit)
- PXN (paxillin)
- RBBP8 (RB binding protein 8, endonuclease)
- RBL1 (RB transcriptional corepressor like 1)
- RECQL4 (RecQ like helicase 4)
- RELA (RELA proto-oncogene, NF-kB subunit)
- RPS6KA5 (ribosomal protein S6 kinase A5)
- RXRA (retinoid X receptor alpha)
- SBK1 (SH3 domain binding kinase 1)
- SET (SET nuclear proto-oncogene)
- SRPK1 (SRSF protein kinase 1)
- STK31 (serine/threonine kinase 31)
- STRADB (STE20 related adaptor beta)
- TBCK (TBC1 domain containing kinase)
- TLK1 (tousled like kinase 1)
- TMEM123 (transmembrane protein 123)
- TNNI3K (TNNI3 interacting kinase)
- TP63 (tumor protein p63)
- TRIM33 (tripartite motif containing 33)
- TRRAP (transformation/transcription domain associated protein)
- TTN (titin)
- UBE2O (ubiquitin conjugating enzyme E2 O)
- VEGFC (vascular endothelial growth factor C)
- VPS13B (vacuolar protein sorting 13 homolog B)
- XIAP (X-linked inhibitor of apoptosis)
- ZBTB16 (zinc finger and BTB domain containing 16)
